Organism: Homo sapiens
Source: Harmonizome dataset HMDB Metabolites of Enzymes
Set type: metabolite
Association: protein-metabolite associations by manual literature curation
Measurement: association by literature curation

Genes (34):
APOA1, APOA4, APOA5, APOB, APOC3, APOE, CD36, CEL, CES1, CETP, CPT1A, CPT1B, CPT2, DGAT1, DGAT2, LIPA, LIPC, LIPE, LIPF, LIPG, LPL, MGLL, MOGAT1, MOGAT2, MOGAT3,
MTTP, P4HB, PLB1, PNLIP, PNLIPRP1, PNLIPRP2, PNPLA3, PNPLA4, SLC27A1

Gene list: TG(22:0/18:3(6Z,9Z,12Z)/20:3n6)
Link: http://www.hmdb.ca/metabolites/HMDB46669
